spiperone
Homo sapiens, DSigDB

Evidence: Therapeutic Target Database

Inhibitor (7):
ADRA1A, DRD3, DRD4, HTR1A, HTR2A, HTR6, HTR7
